Organism: Rattus norvegicus
Source: miRDB v6.0
Method: targets predicted by MirTarget, scored from 50 to 100; a score above 80 is most likely real

Predicted targets, score 80 to 90 (24):
- Apba1 (amyloid beta precursor protein binding family A member 1)
- Arid3a (AT-rich interaction domain 3A)
- Cask (calcium/calmodulin dependent serine protein kinase)
- Clxn (calaxin)
- Cry2 (cryptochrome circadian regulator 2)
- Dcun1d5 (defective in cullin neddylation 1 domain containing 5)
- Dync1i2 (dynein cytoplasmic 1 intermediate chain 2)
- Elmod2 (ELMO domain containing 2)
- Entpd6 (ectonucleoside triphosphate diphosphohydrolase 6)
- Grm7 (glutamate metabotropic receptor 7)
- Gsdma (gasdermin A)
- Kcnd2 (potassium voltage-gated channel subfamily D member 2)
- Lrrc47 (leucine rich repeat containing 47)
- Nup42 (nucleoporin 42)
- Oaz2 (ornithine decarboxylase antizyme 2)
- Orai2 (ORAI calcium release-activated calcium modulator 2)
- Pde2a (phosphodiesterase 2A)
- Scyl1 (SCY1 like pseudokinase 1)
- Septin5 (septin 5)
- Szrd1 (SUZ RNA binding domain containing 1)
- Tagap (T-cell activation RhoGTPase activating protein)
- Tmc8 (transmembrane channel-like 8)
- Tmem216 (transmembrane protein 216)
- Xpa (XPA, DNA damage recognition and repair factor)

Predicted targets, score 90 to 100 (16):
- Trak1 (trafficking kinesin protein 1)
- Gtpbp3 (GTP binding protein 3)
- Samd5 (sterile alpha motif domain containing 5)
- C15h8orf58 (similar to human chromosome 8 open reading frame 58)
- Osbpl8 (oxysterol binding protein-like 8)
- Prkar2a (protein kinase cAMP-dependent type II regulatory subunit alpha)
- Maged1 (MAGE family member D1)
- Adora2a (adenosine A2a receptor)
- Pcdhga12 (protocadherin gamma subfamily A, 12)
- Pak5 (p21 (RAC1) activated kinase 5)
- Faslg (Fas ligand)
- Snap91 (synaptosome associated protein 91)
- Tsc22d2 (TSC22 domain family, member 2)
- Ap4s1 (adaptor related protein complex 4 subunit sigma 1)
- Slc35d2 (solute carrier family 35 member D2)
- Atl2 (atlastin GTPase 2)

microRNA: rno-miR-7578
